Gene set: HCC56
Species: Homo sapiens
Database: Harmonizome dataset CCLE Cell Line Gene Expression Profiles
Description: cell line derived from large_intestine (Cancer Cell Line Encyclopedia)
Set type: cell line
Association: gene-cell line associations by differential expression of gene across cell lines
Measurement: gene expression by microarray

High expression (402):
OLFM4, SMOC2, LEFTY1, EPHB3, PALD1, LRP4, CD300LD-AS1, MUC3A, TP53BP1, PMFBP1, FUT6, LARGE2, SLC5A1, DENND4C, TIMM10B, CYP4X1, ZNF195, SPMIP10, BICDL2, CSTPP1, CTBP2, PDPK1, PHRF1, ZNF511, HSD17B12,
DRD2, CDHR1, CCL24, PMM2, UCKL1, HOTTIP, ENPP3, SERPINA7, TGM6, RNF114, FUT3, RGMB, OSBPL2, USP54, LRATD1, BTNL3, ALDH1B1, SPINT3, FUT2, MUC12, LOC100505782, SLC6A6, LRRC31, BCL2L14, RBP2,
ATP10B, DMAC1, CAPN15, USH1C, PTPRO, MOB2, IL17RE, PPFIBP2, CD46, CALML4, SPHK2, LRRC19, UBAP2, OXGR1, DPEP1, REG3A, C9orf152, ENGASE, LOC113230, MLXIP, KCNQ1OT1, PLEKHS1, TSC22D1-AS1, YTHDF1, DEFA6,
ZNF263, PPP1R14D, CDX1, ASCL2, RAB40C, SELENBP1, NOXO1, HCG9, TAF4, PGGHG, CCSER2, SLC67A1, MYH7B, TRABD2A, RASSF10, GLOD5, VSNL1, RNF128, LENG9, MTG2, EHF, KLK15, LOC644656, ANO9, KLHL9,
APOBEC1, SLC35C1, SYNPR, GPR35, ZNF205, TTC17, SLC12A2, TNNC2, STX19, PLEKHJ1, FAM3D, KIF9, EFCAB14, LY6G6D, LOC100507562, PPA1, PROM1, SAXO5, ALG1, TRMT10C, WNK2, PRB3, OGFR, PKP3, PLA2G10,
ZBTB45, PEX16, GPR15LG, LRRC36, RIPK3, CEL, RPL27A, ANKRD22, GLCE, TRIM68, B4GALNT4, CCDC83, H2AC15, ZSWIM3, OR7A10, GMDS, ZKSCAN1, CLDN3, SHISA6, SLC39A2, RABEP2, NELFCD, ZDHHC9, TMEM186, PLEKHB1,
SPAG1, ETS2, ATR, GMEB2, ST14, TMEM63A, DIDO1, VIL1, HARS2, KRTAP3-3, MLEC, GJA8, DUSP8, FAM221B, METTL15, SATB2, PRDM4, AK3, EPB41L4B, PLA2G4F, FABP2, FAXDC2, DNAJC5, GBA2, BDH1,
HOXA11-AS, GATD1, LOC729164, LINC02877, SH3BP4, CIMIP2C, EFNA4, ZFYVE27, MGAT5, ACSL5, VWA8, ACOX2, DHX32, TMEM51-AS1, TTC16, LGALS4, AIFM3, ZMYND15, RRP8, LOC100289230, KLHL31, PNLIPRP2, SLC28A3, LOC286370, FBXL8,
KLK1, MUC20, DEFA5, SAMD3, FBXO31, PLPP6, IYD, LOC100506860, C3orf85, KDM4C, CLRN3, SLC5A9, EDN3, OR51E1, AK1, PRAC1, CPNE9, SFTPA2, MYO15B, RBBP6, CYP39A1, SLC26A3, ADD3, MTIF3, LOC100507520,
PCMTD2, HOXB9, REG1A, CDR2, PRAP1, ADAT3, FCAMR, RIIAD1, RNF186, NR1I2, USF3, IFNW1, AMELY, RUBCNL, LFNG, DCTPP1, CA9, MRRF, SPINK4, TMEM171, SLC26A6, REPS2, HCP5, TOX3, VRK3,
KHDC4, ATP2C2, RPP25L, CALCA, FOXA3, ZGPAT, PHGR1, MOGAT3, ZBED5, CXCR2, WASHC3, OXNAD1, SPIRE2, FHIP1B, RAB25, CLUHP3, GOLGB1, FOXD2, C1orf105, PCDH19, CXCL13, B3GNT8, DECR2, GZMB, NAT2,
DMBT1, IP6K2, GDE1, GUCA2A, DACH1, NMNAT3, BAG1, FASLG, PCBD1, EPS8L3, BTNL8, IL33, STYXL2, CDX2, HDHD3, SLCO4A1, FAIM2, UEVLD, POF1B, PROSER1, DIP2C-AS1, ERN2, CASK, ANKS4B, RNF43,
GP2, CHP2, GUCY2C, NAA60, POGLUT1, LOC286437, TSC22D1, CDHR5, FRAT2, CCNQ, RSRP1, LOC100505784, UTP14A, PSMA7, GPR155, ARHGAP27P1, CAPN6, C3orf52, ACTL10, STAP2, ZNF57, CHDH, NDUFB5, SPZ1, FAM120A,
MED14, PPDPF, MSI1, ADAMTS15, KRT32, LOC100507065, ZSCAN32, IL22RA1, C6orf15, CTTNBP2, ADAMTSL5, TRAF6, ACAA1, CFTR, CAAP1, HEPH, IFT74, SPATA2, SACK1E, BBC3, TMEM80, CHRM3, TEPSIN, NOX1, NIT2,
TFCP2L1, IFT172, NUDT16, EIF4G2, CC2D1A, PARM1, AXIN1, TMC4, OPRD1, STPG3, AOAH, KLK3, AMELX, NOL8, CXADR, MST1R, LINC00685, ZDHHC23, CCDC61, DLL4, MUC13, MGAT4B, ANKHD1, CCDC158, USP7,
LOC90834, GLYCTK, LOC100506319, ACSL6, HARBI1, BTLA, SAP18, SLC44A3, TMT1B, ADGRG7, IL26, CEACAM5, CCDC196, FAM185A, LGR5, CDRT15L2, STARD5, SH2B1, NXPE4, SLC49A3, GPR160, GLYR1, RAB20, SHROOM3, PIGR,
XKRX, CABP1

Low expression (225):
COQ5 KLHL7 ST3GAL3 MIOX C5orf22 RELL1 CDC27 SNX18 ZSCAN23 OLIG1 LRRC23 TMEM237 NUP155 CCL2 CREM PAQR3 HNRNPH1 LOC100507487 BMP6 P2RY12 ANKRD40 ADGRL4 PAX7 METTL21EP KLC2
UBE2Z MIGA1 KCNC2 SKA1 SCGB2A2 C22orf46P RAB33A EGR2 SNAPC5 RELCH FECH BEX1 CCDC127 SNF8 VIP POTEKP KLHL22 SGSM2 ANKRD7 AFG1L MINAR1 TBP PCGF2 UROD ZDHHC18
ZSCAN30 UBAP1L TRIM37 LMAN1 RTL9 SSU72 ZNF491 MAPK12 KRABD3 VEGFB HPYR1 CNPY4 ENAM CERCAM DIABLO MAGI1-IT1 TRNAU1AP CLCN6 LECT2 RNF166 TUBG2 ZNF410 KPNB1 ESX1 HACE1
GINM1 SPAG9 SS18 C3AR1 CDC50A HTR3C PKN1 BRD9 NRDC AHRR RRM2B MYBL1 TEX29 ATP2B4 ZFP91 RFC1 FIBP RAMP3 RUFY3 JADE1 ZMAT5 ADAMTS12 VN1R1 PHF1 PMM1
TMED3 TTC33 SH3GL3 KMT5A LINC00052 NFE2L1 HEATR6 DNAJB4 SLC26A2 DOCK3 BNIP3L NFYC CDK5RAP3 ZBBX EME1 IL31RA HMGN3 PDCD1LG2 FBXO36 TPTE LOC100128840 WDR91 CFAP54 HDDC2 BICD1
TTLL7 AGA POT1 LOC339874 SPATA31D1 SLITRK2 FLJ41757 FAM229B AIP THAP8 CFAP96 LOC100506498 BRF2 CERK LPCAT1 ANKLE2 ZNF2 EXOSC9 ZNF577 CHD3 MEIS3 RTN3 TREML4 GPR20 PSG2
PACRG SGCA GABRG2 SH2D1B ALKBH5 VPS41 RPS6KC1 AK8 SF3B2 RNGTT C2CD4C SSBP2 NSUN2 DRC1 METTL6 RFPL1 FAM24B LOC100506504 SPACA9 ARL4D SART1 GPR15 MAP7D1 TTBK2 BTF3L4
TUBG1 MAFG-AS1 GOLGA3 PLAC9 VAT1 ANKRD6 FCHSD2 TXLNA LOC100287015 LOC100130548 RBBP8 DEFB123 PPP1R21 TAB2 KHDRBS2 ZSCAN1 PIGK GABPA SH3GLB1 IRAG1-AS1 DNASE1L3 PDK1 NRAS ZFR RNMT
TREML1 LRIF1 MYO5A CLPTM1L AURKC KRTAP4-9 GABRB3 MYCBPAP FSCB MKS1 PCDH12 SLC25A17 TENT4A CHST6 CLEC2D MED10 BCAS3 PPP6R3 ROPN1L FAABTP ANKRD26P3 AP1M1 DEPDC1 OR6A2 PNMA1
